Organism: Bos taurus
Source: Gene Ontology annotations
Aspect: molecular function
Evidence codes: IEA electronic annotation

Genes annotated directly (1):
- ADK: enables, IEA

GO term: adenosine kinase activity
Catalysis of the reaction: ATP + adenosine = ADP + AMP.
Identifier: GO:0004001
Synonyms: adenosine 5-phosphotransferase activity
Parent terms: is a nucleoside kinase activity
